regulation of neuronal synaptic plasticity (GO:0048168)
Drosophila melanogaster, FlyEnrichr library GO Biological Process GeneRIF Predicted zscore

Set type: genes predicted for the term from their co-expression with genes already linked to it

Genes (43):
- ADD1 (ADD domain-containing protein 1)
- chif (chiffon)
- DCP2 (Decapping protein 2)
- Dcr-1 (Dicer-1)
- DIP2 (DISCO Interacting Protein 2)
- disp (dispatched)
- dx (deltex)
- E(bx) (Enhancer of bithorax)
- east (enhanced adult sensory threshold)
- enok (enoki mushroom)
- fs(1)h (female sterile (1) homeotic)
- Fs(2)Ket (Female sterile (2) Ketel)
- Girdin (girdin)
- H (Hairless)
- hang (hangover)
- hop (hopscotch)
- jing (jing)
- kis (kismet)
- klar (klarsicht)
- kug (kugelei)
- mahe (maheshvara)
- mask (multiple ankyrin repeats single KH domain)
- Mrtf (Myocardin-related transcription factor)
- nej (nejire)
- nito (spenito)
- Nup153 (Nucleoporin 153kD)
- Nup358 (Nucleoporin 358kD)
- osa (osa)
- PDZ-GEF (PDZ domain-containing guanine nucleotide exchange factor)
- PlexA (Plexin A)
- PlexB (Plexin B)
- Polr2A (RNA polymerase II subunit A)
- Ptp69D (Protein tyrosine phosphatase 69D)
- RasGAP1 (Ras GTPase activating protein 1)
- rictor (rapamycin-insensitive companion of Tor)
- rno (rhinoceros)
- skd (skuld)
- spen (split ends)
- sstn (stepping stone)
- Taf4 (TBP-associated factor 4)
- Tlk (Tousled-like kinase)
- Ubr3 (Ubr3 ubiquitin ligase)
- Wnt5 (Wnt oncogene analog 5)
